Thermothelomyces thermophilus ATCC 42464: curated Gene Ontology annotations
Source: UniProt-GOA
Evidence codes: EXP inferred from experiment; IDA direct assay; ISS sequence or structural similarity

extracellular region (cellular component, GO:0005576)
- xylO (Xylooligosaccharide oxidase): located in, EXP PMID:27629413
- MYCTH_2305637 (VAO-type flavoprotein oxidase VAO615): located in, ISS

mitochondrial inner membrane (cellular component, GO:0005743)
- MYCTH_2316753 (ADP/ATP translocase): located in, ISS

peroxisomal membrane (cellular component, GO:0005778)
- PEX10 (Peroxisome assembly protein 10): located in, ISS
- PEX2 (Peroxisome assembly protein 2): located in, ISS
- PEX12 (Peroxisome assembly protein 12): located in, ISS

ATP:ADP antiporter activity (molecular function, GO:0005471)
- MYCTH_2316753: enables, IDA PMID:30611538; enables, EXP PMID:39485853

acetylesterase activity (molecular function, GO:0008126)
- aes1 (Acetylesterase): enables, ISS

cellulase activity (molecular function, GO:0008810)
- eg7A (Endoglucanase 7a): enables, EXP PMID:23615741

iron ion binding (molecular function, GO:0005506)
- MYCTH_2309496 (Aromatic dioxygenase): enables, ISS

oxidoreductase activity, acting on single donors with incorporation of molecular oxygen, incorporation of two atoms of oxygen (molecular function, GO:0016702)
- MYCTH_2309496: enables, IDA PMID:40747015; enables, IDA PMID:30376327

ubiquitin protein ligase activity (molecular function, GO:0061630)
- PEX10: enables, ISS
- PEX2: enables, ISS

mitochondrial ADP transmembrane transport (biological process, GO:0140021)
- MYCTH_2316753: involved in, IDA PMID:30611538

mitochondrial ATP transmembrane transport (biological process, GO:1990544)
- MYCTH_2316753: involved in, IDA PMID:30611538

vanillin biosynthetic process (biological process, GO:0042189)
- MYCTH_2309496: involved in, IDA PMID:30376327; involved in, IDA PMID:40747015
